Set: Apoptosis modulation and signaling
Species: Homo sapiens
Database: Harmonizome dataset WikiPathways Pathways 2024
Link: https://www.wikipathways.org/pathways/WP1772.html
Set type: pathway
Association: protein-pathway associations from curated pathways
Measurement: association by literature curation

Genes (89):
- AIFM1 (apoptosis inducing factor mitochondria associated 1)
- AIFM2 (AIF family member 2, ferroptosis suppressor)
- APAF1 (apoptotic peptidase activating factor 1)
- BAD (BCL2 associated agonist of cell death)
- BAG3 (BAG cochaperone 3)
- BAK1 (BCL2 antagonist/killer 1)
- BAX (BCL2 associated X, apoptosis regulator)
- BBC3 (BCL2 binding component 3)
- BCL2 (BCL2 apoptosis regulator)
- BCL2A1 (BCL2 related protein A1)
- BCL2L1 (BCL2 like 1)
- BCL2L10 (BCL2 like 10)
- BCL2L11 (BCL2 like 11)
- BCL2L2 (BCL2 like 2)
- BID (BH3 interacting domain death agonist)
- BIK (BCL2 interacting killer)
- BIRC2 (baculoviral IAP repeat containing 2)
- BIRC3 (baculoviral IAP repeat containing 3)
- BIRC5 (baculoviral IAP repeat containing 5)
- BIRC7 (baculoviral IAP repeat containing 7)
- BLK (BLK proto-oncogene, Src family tyrosine kinase)
- BMF (Bcl2 modifying factor)
- BNIP3 (BCL2 interacting protein 3)
- BOK (BCL2 family apoptosis regulator BOK)
- CAPNS1 (calpain small subunit 1)
- CASP1 (caspase 1)
- CASP10 (caspase 10)
- CASP2 (caspase 2)
- CASP3 (caspase 3)
- CASP4 (caspase 4)
- CASP6 (caspase 6)
- CASP7 (caspase 7)
- CASP8 (caspase 8)
- CASP9 (caspase 9)
- CDKN2A (cyclin dependent kinase inhibitor 2A)
- CFLAR (CASP8 and FADD like apoptosis regulator)
- CRADD (CARD and death domain containing adaptor protein)
- CYCS (cytochrome c, somatic)
- DAXX (death domain associated protein)
- DFFA (DNA fragmentation factor subunit alpha)
- DFFB (DNA fragmentation factor subunit beta)
- DIABLO (diablo IAP-binding mitochondrial protein)
- ENDOG (endonuclease G)
- FADD (Fas associated via death domain)
- FAS (Fas cell surface death receptor)
- FASLG (Fas ligand)
- FOS (Fos proto-oncogene, AP-1 transcription factor subunit)
- HRK (harakiri, BCL2 interacting protein)
- HSPA1A (heat shock protein family A (Hsp70) member 1A)
- HTRA2 (HtrA serine peptidase 2)
- IKBKB (inhibitor of nuclear factor kappa B kinase subunit beta)
- IL1R1 (interleukin 1 receptor type 1)
- IL1R2 (interleukin 1 receptor type 2)
- IRAK1 (interleukin 1 receptor associated kinase 1)
- JUN (Jun proto-oncogene, AP-1 transcription factor subunit)
- MADD (MAP kinase activating death domain)
- MAP3K14 (mitogen-activated protein kinase kinase kinase 14)
- MAP3K5 (mitogen-activated protein kinase kinase kinase 5)
- MAPK3 (mitogen-activated protein kinase 3)
- MAPK8 (mitogen-activated protein kinase 8)
- MCL1 (MCL1 apoptosis regulator, BCL2 family member)
- MYD88 (MYD88 innate immune signal transduction adaptor)
- NAIP (NLR family apoptosis inhibitory protein)
- NFKB1 (nuclear factor kappa B subunit 1)
- NFKBIA (NFKB inhibitor alpha)
- PEA15 (proliferation and apoptosis adaptor protein 15)
- PIDD1 (p53-induced death domain protein 1)
- PMAIP1 (phorbol-12-myristate-13-acetate-induced protein 1)
- PRKD1 (protein kinase D1)
- PTPN13 (protein tyrosine phosphatase non-receptor type 13)
- PTRH2 (peptidyl-tRNA hydrolase 2)
- RIPK1 (receptor interacting serine/threonine kinase 1)
- SEPTIN4 (septin 4)
- SMIM40 (small integral membrane protein 40)
- TNFRSF10A (TNF receptor superfamily member 10a)
- TNFRSF10B (TNF receptor superfamily member 10b)
- TNFRSF10C (TNF receptor superfamily member 10c)
- TNFRSF10D (TNF receptor superfamily member 10d)
- TNFRSF1A (TNF receptor superfamily member 1A)
- TNFRSF1B (TNF receptor superfamily member 1B)
- TNFRSF25 (TNF receptor superfamily member 25)
- TNFRSF6B (TNF receptor superfamily member 6b)
- TNFSF10 (TNF superfamily member 10)
- TOLLIP (toll interacting protein)
- TP53 (tumor protein p53)
- TRADD (TNFRSF1A associated via death domain)
- TRAF3 (TNF receptor associated factor 3)
- TRAF6 (TNF receptor associated factor 6)
- XIAP (X-linked inhibitor of apoptosis)
